Motor Cortex-subclass-Layer 5 Glutamatergic Neuron, Intratelencephalon-Projecting
Homo sapiens, Enrichr library Azimuth 2023

Set type: marker genes of a cell type
Resource: https://azimuth.hubmapconsortium.org/

Genes (9):
- TOX (thymocyte selection associated high mobility group box)
- FSTL5 (follistatin like 5)
- RORB (RAR related orphan receptor B)
- POU6F2 (POU class 6 homeobox 2)
- CPNE4 (copine 4)
- IL1RAPL2 (interleukin 1 receptor accessory protein like 2)
- CNTN5 (contactin 5)
- CADPS2 (calcium dependent secretion activator 2)
- CHN2 (chimerin 2)
